pha-4 (Defective pharyngeal development protein 4) (part 1 of 5)
Caenorhabditis elegans, TF2DNA, genes with a predicted binding site upstream

Predicted targets (12873):
W10G11.1, K02D10.3, C43E11.9, gtnt-48, C13A2.3, F39H11.1, nep-16, C50B8.5, hphd-1, rgl-1, Y35H6.3, T04F3.4, ccdc-47, T22E5.7, F46B6.4, nep-23, marc-2, bcas-2, ugt-4, sqrd-1, Y59E9AR.10, kbp-4, C32E12.1, Y113G7A.22, rab-7,
trhr-1, ZK1251.3, ccb-1, Y105E8B.6, C18D11.1, R10E4.7, csnk-1, ubc-23, cyk-4, fipr-20, Y106G6E.1, M01F1.9, sdc-3, osm-9, fbxc-50, srw-14, nduc-2, T08G2.2, bah-1, clp-6, srab-13, cpt-4, daf-22, srbc-42, T07A5.1,
zig-7, Y82E9BL.19, sru-15, ZK593.9, sfxn-5, soc-3, C49C3.10, mcd-1, Y6E2A.10, C48B6.10, lrr-1, gpaa-1, glrx-21, lsy-13, nspe-5, C09E8.4, pyt-1, Y62F5A.12, T28F4.6, lec-12, ZK1240.1, F49F1.9, clec-248, Y6G8.15, nhr-84,
F26D11.4, Y37H2A.7, F19C7.6, mdt-27, C05C8.5, vps-25, far-3, F40G9.9, rps-19, gtnt-49, T27E9.6, T22B7.3, twk-37, shk-1, mrpl-34, btb-12, slcf-1, T05C1.5, sec-61.G, gtnt-5, F39D8.3, F27C1.13, C47F8.3, pqn-62, ZK380.5,
Y54G2A.41, acd-5, F54B3.4, Y48C3A.20, Y57G11C.23, T27E9.2, gst-11, F08A8.8, fbxa-221, pqn-89, 21ur-12337, ttr-11, ndub-3, acr-25, K01D12.8, gtnt-52, trul-1, grd-11, tent-5, F41G4.8, wshc-5, nep-4, C34E7.3, Y53G8AR.6, C01A2.6,
sdf-9, T08E11.8, F40G9.7, ncs-3, C09B9.7, aat-5, F36D4.5, bath-1, T28C6.5, pals-34, 21ur-14916, btb-2, idpp-2, C34B2.9, hgrs-1, ZK899.2, pcca-1, F10E9.7, T20B3.14, idpp-9, C24A8.5, srh-235, hum-5, cyp-33E2, cyn-16,
F35F10.14, F59C6.12, cmtr-2, vps-13D, R166.2, sri-27, CC8.3, ZK1098.2, T23F6.2, inx-22, rps-3, cpg-1, rab-18, C11H1.7, C16C10.4, dpy-30, kbp-3, srx-8, col-53, B0379.7, ddi-1, T24D1.3, dhs-11, M151.3, srx-105,
dcaf-13, T19D12.2, pals-5, ttc-39B, cdk-12, chil-7, F58A4.6, ldh-1, ZC250.5, K03A11.6, F55A11.6, abts-2, prom-1, B0454.8, T19D12.9, Y43F8A.2, bnc-1, xnp-1, irld-19, hpo-8, cpn-1, F57F4.2, D1022.5, ragc-1, T19B10.5,
ego-1, srbc-82, srab-24, sftb-6, clec-70, F59E11.5, dhs-31, F54D5.3, C09G9.5, T06D4.6, aagr-2, F31B12.4, C16D9.9, Y17G7B.18, srsx-10, srw-23, F46F5.12, Y44A6B.3, mihp-2, dbd-2, nlp-79, Y59C2A.3, got-2.2, srbc-19, C23H5.15,
fipr-26, ZK1193.4, oac-46, M151.9, fipr-1, mdt-8, F54E7.9, F58B4.2, rnf-145, ugt-44, C17C3.11, fipr-12, R07C12.1, golg-2, eco-1, K02B2.6, phf-34, Y41C4A.18, bus-28, Y55B1AL.1, B0393.7, F07G11.2, W05H12.1, srh-286, fbxc-24,
F17E9.15, hrpl-1, T05E7.1, Y18D10A.22, nuo-2, 21ur-10032, plp-1, sbp-1, nspd-7, ddp-1, fipr-8, srg-36, ZK973.11, chkr-2, met-2, Y32H12A.6, endu-2, C54D2.6, ZK829.1, ckb-4, F27B3.8, nhr-113, ZK930.6, C49G7.12, trpp-1,
rab-21, lpr-4, T25B2.4, Y53C12A.11, gba-1, ddl-2, C42C1.12, cutl-22, bath-5, F16G10.11, ctnb-1, nhr-104, C36B1.9, Y51A2D.13, iars-1, dlat-1, mel-32, C41G7.7, gly-4, ZK856.11, W06B4.1, ssq-3, ugt-11, Y51A2D.8, C18G1.8,
R53.4, unc-122, C40C9.4, C55H1.1, Y38F2AR.3, srh-20, imb-1, sacy-1, chil-17, Y40B10B.1, F10C1.9, oac-19, K02E11.4, nfx-1, F41C6.6, mig-18, trp-2, prp-4, Y50D4C.5, T20D4.9, C50B8.6, B0507.7, bltp-2, R07B7.6, ugt-1,
K12H6.6, T10B11.6, dhhc-13, efa-6, lin-9, cpg-2, ruvb-2, acs-3, F53H4.2, ceh-87, tat-3, fut-6, C16A3.6, F35H10.10, mrpl-28, luc-7L, srh-173, C17H12.3, degl-2, srx-76, R04B5.5, dmsr-1, ugt-14, T10B5.4, fkb-6,
srw-68, C38C10.3, rha-1, T04F3.3, T24D5.4, C49C3.6, unc-49, ztf-20, srh-204, hst-3.2, cki-1, Y43F11A.4, C03C10.9, ZC196.2, epg-5, R09H10.3, msrp-7, F38C2.1, F55B12.10, nssp-56, C29F3.3, mon-2, idpb-4, F38B2.6, F55B11.7,
abu-2, C25E10.13, F10E9.1, C33C12.1, T03F6.10, nspb-6, cest-17, ztf-26, F40F8.3, scl-18, W03D8.9, W02D9.7, dct-17, paf-1, F42F12.4, C29G2.3, pha-1, swsn-6, tba-9, lec-6, K03B4.2, irk-1, srab-1, srv-1, che-3,
C29A12.1, F30F8.9, srbc-6, F56A4.12, idh-2, K03D7.8, K12C11.6, dhhc-4, srp-6, cal-1, zhit-3, B0228.1, clc-4, rike-1, bath-21, fbxo-11.2, R07E3.1, reps-1, ubc-9, srh-250, C06E2.1, Y55F3C.4, F41B5.12, ilc-17.1, K09C4.1,
F59D12.2, F16G10.2, tsen-2, nfyc-1, Y45G12C.6, cht-4, lgg-2, F28B1.2, mrpl-23, ina-1, prmt-9, W08F4.1, oac-5, fbxa-72, hex-2, rrc-1, T07D4.2, clec-178, Y51H4A.13, clec-143, nadk-2, nssp-11, nlp-90, M01B12.4, pes-10,
T09B9.3, sma-1, let-4, T21B10.3, psme-4, nssp-54, C06E4.3, srw-26, wdr-60, nssp-59, K06H6.1, srv-2, nol-16, dsc-1, srz-20, Y45G5AM.9, nssp-77, F07A11.5, egc-3, srj-45, srv-3, srsx-31, srt-63, cfh-1, ZK858.8,
tam-1, gpb-2, K12G11.6, vha-6, fbxa-50, F41G3.5, C31G12.3, F41E6.7, clec-197, srt-39, Y27F2A.9, hxk-2, Y20F4.4, atat-2, ZK54.3, E03H4.11, sre-56, nhr-129, abu-15, htp-1, ref-2, fbxc-36, fip-3, nud-2, srh-243,
Y95B8A.2, T04F8.9, str-123, srbc-38, sru-30, T22F7.4, slt-1, C01B9.1, F59A1.6, spp-14, C15H11.1, icln-1, gadr-3, rnh-1.2, gst-36, flp-3, lmd-2, Y54G2A.19, acs-18, F16B4.5, eat-4, str-12, srgp-1, W03D8.11, F21C10.9,
mek-1, M70.3, nra-1, catp-8, F42F12.14, T09F5.12, srh-115, dod-18, C50F4.1, trp-1, srw-22, nhr-66, F10E9.3, F49F1.14, tbc-11, Y40B1B.7, F33H2.3, syd-2, unc-94, hlh-17, clec-11, C26B9.7, T27F7.12, R155.4, C26E1.1,
T28H11.8, W08E12.4, fipr-22, K02E2.1, hum-1, R06B10.2, flp-22, mrps-21, frm-8, C14B9.3, fbxa-108, lgc-13, dct-1, djr-1.2, nssp-12, K08C9.1, B0001.4, lfe-2, pgp-8, F25H2.3, C53D6.8, ric-8, cdr-2, R07E4.3, H21P03.10,
dkc-1, fbxa-64, C18H9.1, fbxa-103, C29F5.5, C34B7.1, bop-1, Y47H9B.2, Y110A2AM.4, math-37, mfsd-10, F59A2.5, lgc-1, Y9C9A.16, nhr-101, Y82E9BR.1, sor-3, srh-120, C03H5.4, Y38H6C.21, F53A2.1, F09G8.5, smn-1, kin-21, clec-92,
nhr-65, aman-2, acr-11, rsp-7, best-19, srt-31, R10H10.4, Y47D7A.9, F08A7.1, F14H12.7, npp-22, T28A11.13, Y19D10B.6, AH9.1, F58F12.1, F23G4.1, nhr-68, M28.10, srw-67, hst-1, scbp-2, bath-47, F54B11.8, unc-13, hmg-4,
F32D8.11, nep-7, prp-6, ZK856.4, Y43F11A.1, srw-124, sre-11, C34D4.10, exc-7, ndg-4, ZK1236.5, spsp-1, C32B5.6, nssp-71, nhr-158, fbxa-151, col-105, mff-2, tag-280, pfk-1.2, efr-3, F32B4.1, ZK262.19, T25G3.3, dnj-14,
str-109, T10C6.6, mai-2, K04G2.9, sem-2, F01F1.14, F54C4.4, C09B8.4, clec-207, gldi-3, cey-2, Y48B6A.5, Y73F4A.2, fbxb-77, ttr-17, chp-1, pgp-5, F26D2.3, cup-2, nhr-17, Y54F10BM.20, Y73B3B.3, nhr-251, pfn-1, W03F8.4,
F44B9.5, H14A12.3, npr-1, D2030.3, F45E12.6, eelo-1, EGAP5.1, F37A8.5, F14F9.3, B0454.26, F36G9.13, C48B4.10, B0478.3, thn-1, C37C3.12, max-2, tin-9.1, lge-1, dhs-30, C55C3.7, ttr-59, srz-63, hda-11, snrp-3, T03F7.5,
K05F6.4, mlck-1, C16C4.1, T24B8.7, C08B6.14, dct-12, srg-55, Y64G10A.10, irld-20, srt-25, Y39G8B.7, clec-44, fbxb-83, cld-1, pqn-96, cec-5, F58B3.6, swah-1, sra-30, F38B7.10, Y39A1A.2, F55G1.15, H31B20.2, str-177, gst-6,
osta-1, idhg-1, F56D6.6, lec-7, idh-1, C06C3.12, tyr-6, cyn-6, mog-4, Y116A8C.9, C23G10.7, Y57G11C.30, clec-193, csr-1, Y71H2AR.2, F56A8.4, clc-11, Y45F3A.1, angl-1, F19C6.3, K12C11.7, rocf-1, gpa-2, unc-50, W06A7.2,
cest-16, R119.5, clc-27, mbr-1, tre-5, tag-191, pha-2, best-6, glp-4, comt-1, gop-1, ssna-1, ttr-13, srh-251, pelo-1, fbxa-7, F43C9.2, cfim-1, srz-72, sec-15, dkf-2, R09E10.6, Y52E8A.6, K03H9.1, R13H4.5,
pstk-1, sym-2, ZK1037.6, srh-87, sodh-2, klo-2, valv-1, srh-304, F28H1.4, F36A2.3, srh-295, F46A8.7, algn-14, chk-2, arle-14, Y6E2A.1, pxf-1, nhr-212, R08A2.9, F57G9.7, oxi-1, C34C6.3, C45G9.8, K07D4.5, F07C6.2,
F08D12.4, C17B7.5, bbs-4, plst-1, srd-69, F47B8.8, Y97E10AR.2, C35B1.5, B0228.8, R13D7.2, ZK1086.2, ric-7, clec-259, nep-5, C34E11.2, nfya-1, srh-112, F56H6.7, drr-1, rabs-5, haf-6, srg-2, map-1, acdh-1, T11F9.22,
srx-73, gda-2, dyci-1, gtf-2H1, catp-5, gphr-2, Y94H6A.5, tut-1, msp-51, srab-6, cdk-9, got-1.2, catp-4, madd-2, clec-202, atg-13, gly-18, F38E11.9, K07H8.2, Y54C5A.1, D2030.7, zim-2, C35B1.8, Y54G2A.57, pgph-3,
his-71, rrsr-1, T05B4.12, K11H3.2, R10A10.1, Y40C7B.3, nhr-138, ZC404.15, H28G03.3, dlc-1, K04G7.1, lron-14, W05B10.3, F01F1.2, act-4, C32H11.4, gtnt-43, cyn-5, srh-293, srw-24, K02F6.5, mltn-4, sptf-3, C44B12.3, tyr-1,
C46H3.1, Y41G9A.10, F25E2.2, eva-1, F46G11.4, rtcb-1, R09H3.2, ser-1, T02D1.8, cyy-1, cwp-5, K10H10.6, nhr-156, lgc-47, Y34B4A.2, vab-1, faah-5, srz-103, idpa-1, igeg-2, F19C6.4, gstk-2, T13C2.2, chil-18, csa-1,
frpr-6, cgr-1, F58B3.4, hsd-1, panl-2, F14D7.6, F48G7.13, C18G1.9, F26A1.14, C10E2.5, sri-66, mmcm-1, T05D4.2, srh-264, F10E7.9, snb-7, mrpl-20, mstr-1, tgt-1, ZK353.2, gtnt-24, F23B12.1, fnip-2, Y41C4A.11, cchl-1,
inx-3, T13F3.8, ant-1.3, C25H3.8, eef-1G, srh-203, C28C12.1, H10E21.5, gst-8, abtm-1, Y25C1A.14, irld-42, T25E12.6, srv-4, ppm-1.H, Y95D11A.1, F10D2.8, dars-2, F43D2.6, Y39A3CL.4, unc-80, F02C12.1, mtss-1, F07H5.13, Y45G5AM.3,
W07E11.1, F55A12.2, str-161, sro-1, cyp-13A10, cpr-3, nhr-225, F47C12.6, K02D3.1, Y95D11A.3, hpa-1, cope-1, vit-4, C10B5.1, Y106G6D.2, rnf-121, C49A9.1, ugt-30, unc-36, ain-2, ZC477.3, K10G6.5, rskn-1, W05B10.4, Y105C5A.1270,
F10A3.4, srsx-26, spsb-2, let-2, fipr-24, sdz-13, scl-15, axl-1, elp-1, Y54G11A.1, T20D4.17, C29G2.1, fbxa-16, csn-1, hsr-9, F41E6.15, clec-214, K08F9.1, F58F9.10, F48F7.3, Y102A5C.2, C06B3.7, lido-17, srz-47, lgc-26,
C15B12.1, hosl-1, C47E12.2, C16E9.1, mppb-1, praf-3, Y22D7AR.3, sdhb-1, T28C6.7, mip-1, ttr-49, K03D7.9, K11H3.5, srbc-43, F56A4.5, pam-1, B0205.1, cwf-19L1, eat-5, chil-22, W04G5.5, ect-2, hasp-2, K02E11.3, F10E7.11,
C30E1.4, Y57G11C.48, nsph-1.1, C46C2.6, Y7A5A.7, smim-14, K08H2.5, M01G12.9, C28H8.3, sri-13, hen-1, trpa-1, sgk-1, talp-3, fbxa-65, K08E7.4, M199.7, oac-51, kola-2, C34F11.5, F46H5.7, srt-35, sup-36, dod-17, C38C5.1,
lipl-8, K12H4.3, srbc-17, cep-1, trh-1, eea-1, ZK1010.2, glrx-5, math-13, Y24F12A.1, Y57G11C.41, oac-38, F19F10.1, srsx-25, Y47G6A.13, spig-18, F40E3.5, hop-1, elmd-1, K02C4.2, srh-233, C55C3.4, H03G16.5, C02E7.10, K10C2.8,
srd-23, R09E10.1, F55G11.1, Y48B6A.10, clec-24, rnh-1.3, tbx-33, Y39B6A.30, acd-4, ugt-23, oac-16, tns-1, sepa-1, hsp-16.48, Y17D7B.4, T05F1.15, pcyt-1, F35E12.6, rps-9, srd-5, B0228.7, dpy-8, sqt-2, pmk-1, F10C2.5,
nspa-1, spp-4, T23G11.4, C18A3.10, chil-28, F54E4.2, T09E11.12, C04F12.12, ptr-23, dhc-1, brap-2, F56H11.6, cest-4, R160.2, H35N09.2, lron-15, sca-1, ttr-35, ugt-51, nhr-269, coh-1, Y73F8A.1159, spe-15, R10E12.2, C44C10.9,
fipr-10, ceh-63, del-8, nssp-67, pqn-53, C18G1.1, sra-23, T04C12.8, F55G11.6, K09H11.9, nas-19, srv-25, tads-1, W09G3.6, glb-19, mcm-10, W04A8.2, T24H10.5, C34C12.1, F53G12.8, nspb-8, F44E2.3, T10B11.5, F58F9.11, skih-2,
T28A11.6, idhg-2, F31F6.3, ZC178.2, yju-2, F32H5.1, F02H6.2, Y47D3B.3, gst-5, F11C7.7, fdps-1, arv-1, anc-1, C45G9.2, M04D5.4, unc-115, C02F12.5, F32E10.8, asp-2, rtfo-1, wdr-20, srd-27, F17E9.16, unc-24, chtb-2,
ddn-2, T22H2.4, vab-9, R05D8.11, ZK757.2, F53E10.3, ham-3, F36H5.10, T25D3.4, C03H12.1, ran-3, M01E10.3, nos-3, vps-26, F25E5.9, nhr-186, Y45F10D.2, madd-3, F29A7.5, Y27F2A.8, nekl-4, M04F3.4, F09E5.12, F54B11.11, M01E5.2,
lurp-2, F22B5.4, F47G3.1, W03G11.3, klp-10, Y61A9LA.4, C04C3.7, F02E11.4, lido-18, C31H2.3, C40A11.8, Y46E12A.3, str-90, oef-1, bath-28, sid-5, icd-1, D2030.2, rer-1, psf-2, kmo-1, W02G9.4, Y82E9BR.10, Y71H2B.4, swt-2,
set-27, xbx-1, Y54F10BM.6, Y53F4B.16, Y32F6A.4, F58H7.1, F35C8.8, F55A12.5, sars-2, K02B9.3, T16G12.10, srv-13, C41G11.1, M163.8, C15B12.2, C43D7.8, xbx-4, T19H12.6, C17B7.3, H04M03.11, toe-2, C41G7.15, tmem-24, srh-7, oxa-1,
F35C12.3, C55A1.1, gcy-7, ndrr-1, W03F9.4, coq-4, mtr-4, noah-2, 21ur-14670, ZK938.1, W04G3.7, F53F8.6, C04E12.5, sli-1, ZC262.2, Y54F10AM.11, B0001.7, srx-54, srx-120, fbxb-115, Y54G2A.11, srlf-9, C07E3.10, fbxb-32, ahr-1,
F47B10.4, uaf-2, B0304.4, ttx-3, Y39B6A.10, srx-77, fbxb-15, T28A11.3, ubr-1, gly-3, F16G10.3, mlst-8, nssp-4, Y60A9.1, acr-14, D2030.12, F43E2.9, F47B10.9, C55A6.6, srz-53, F52E4.5, C14B9.2, popl-4, ptr-5, lmtr-3,
srbc-36, allo-1, msp-32, C29F7.2, clec-158, math-47, tbcc-1, str-46, C48B4.7, col-182, D2023.3, clec-188, flp-20, spex-3, R03G5.6, srw-48, C55A1.7, ZK1320.2, ZK892.4, F58E2.5, cal-8, rga-5, C24G6.8, F40G12.4, ocr-1,
ctps-1, Y39A1A.24, F57G9.3, sys-1, ZK228.10, rnh-1.1, tep-1, glct-3, smp-2, F16A11.1, mig-5, C05G5.7, ZC53.1, C37A5.3, mter-4, Y54E10A.13, tofu-7, T08B6.9, C15C8.8, sqr-1, ctsa-2, nhr-100, nlp-52, tiar-1, F19B2.5,
afmd-1, capg-1, ent-4, his-29, F10A3.17, idpp-11, atg-4.1, ttc-7, fbxb-43, C46A5.6, srh-215, W07G4.1, cest-25, nlp-68, slc-36.3, T01G6.1, tomm-20, srx-5, srh-186, F25B4.8, rab-10, ZC395.11, oac-29, vps-2, frpr-9,
Y46H3A.4, marc-5, cca-1, pas-6, rpt-2, frh-1, sdz-26, fbxa-140, Y52E8A.2, xdh-1, dbd-8, F46E10.2, ssp-19, C18D11.9, nas-28, let-92, arrd-17, rnh-1.0, dab-1, srb-16, sfxn-1.5, F54D10.5, his-33, K09H11.4, coh-3,
gtnt-14, Y71F9AR.2, lron-1, gogo-1, C43D7.7, Y54E2A.4, Y39B6A.18, C03A3.2, C16C10.1, rpoa-2, ral-1, F13D2.1, Y54G2A.15, fli-1, glh-3, C04C3.4, leo-1, ppk-3, T07F12.4, T10C6.7, ceh-17, cdh-10, glct-5, F46F11.1, ttr-15,
nath-10, cyn-2, K09F6.3, spt-5, C28G1.6, nspa-10, T03F1.6, Y69E1A.4, zhp-4, Y46G5A.29, F40C5.1, R09E12.9, slc-25A18.1, T09B9.5, ZK829.7, hlh-28, T24D1.2, cka-1, ram-2, clec-77, fbxc-1, Y54G11A.9, ugt-28, F11A10.6, C24B9.3,
C18B2.5, DY3.8, C06B8.2, Y81G3A.1, bmk-1, T15B7.15, T19H5.4, str-243, F48E3.6, nbs-1, Y57G11C.1143, try-14, T28A8.6, ZC250.2, Y70C5A.3, acs-11, C54F6.15, W09C5.1, cwc-15, emb-4, T02H6.11, F07G11.7, gfat-2, srh-305, Y57G11C.40,
deg-1, Y55F3BR.10, ilcr-1, F11G11.14, Y48G8AL.15, sre-49, anoh-2, ctsa-3.2, grl-1, madf-2, idpp-10, taf-12, ZC373.5, chd-1, dph-2, nssp-21, F19B10.11, srz-9, twk-14, nhr-102, cyp-33C5, hrg-6, best-9, gpa-10, K08E7.5,
Y16B4A.2, ptp-1, C09D4.3, F36F2.8, rbm-12, B0261.5, clp-2, C04E7.4, K09C4.7, mbd-2, unc-63, fbxb-90, Y52B11A.19, spcs-3, K06B4.4, F49C5.12, npp-11, F49E8.7, Y39B6A.29, fbxa-60, rpn-3, Y51A2B.2, glod-4, ZC262.5, spcs-2,
F59H6.3, soap-1, metl-1, F42C5.4, C16C8.19, W03D8.7, ptr-16, gtnt-2, abu-12, trap-3, irld-60, F47B8.2, C27A2.12, nemp-1, fbxb-91, C18E9.9, F09B12.5, rps-27, C16D9.8, coq-8, C36A4.4, C27D6.1, C50E3.11, cutl-11, srh-72,
cup-15, pgp-7, nep-11, atp-2, F10A3.12, R03C1.1, gnrr-2, F53B1.2, nhr-28, cerk-1, dbd-16, pqn-71, T27A1.2, C56G2.5, cct-8, ceh-8, got-2.1, C06G1.1, fbxa-189, cgef-1, Y53G8AL.3, srlf-34, B0393.9, ZC404.7, T06D4.2,
nhr-228, nhr-77, col-187, npr-22, sra-33, gldi-11, C33G3.4, R12E2.6, cyp-25A4, mtre-1, F35C8.5, col-79, B0261.6, clec-93, pwp-1, ncr-1, bus-24, tag-267, F52B5.2, C03C10.2, F18A1.7, Y39H10A.4, M163.9, T08D2.5, msp-19,
C25G4.2, abt-5, F13A7.1, bub-1, str-155, H10E21.4, ztf-1, H39E23.3, mex-1, sru-17, rev-1, nstp-4, eakr-3, paa-1, srsx-2, hlh-29, Y39A3B.1, srbc-27, srw-57, pcyt-2.1, C14A4.6, T21E8.7, epg-3, C27F2.4, rbm-7,
zipt-7.1, chc-1, acs-23, nlp-3, fbxb-84, W04E12.5, F33E2.7, W03D2.6, sdz-34, F37C12.10, T26H8.4, Y43F8C.3, Y54F10BM.13, clec-68, C17B7.10, F59B1.4, T27A1.1, R148.5, drh-3, dnsn-1, R08F11.7, K07A1.3, T05C12.4, col-155, pals-30,
mrpl-15, T07D3.5, snpc-3.3, str-94, lap-1, glb-30, D1007.10, R05G9.3, par-6, bbs-9, K10B3.1, ari-1.3, T09F3.2, Y82E9BL.1, C31B8.1, his-47, ZC21.10, num-1, bkip-1, F52C12.6, gcy-11, gda-1, glb-17, str-48, R05G6.9,
Y69H2.15, W07E6.5, T07D3.2, gex-2, cul-4, irld-58, Y66D12A.7, hsp-12.3, R11D1.1, ugt-31, Y105E8A.29, Y47A7.2, nlp-46, F52D10.2, C06E4.2, ptr-6, E03H4.3, R144.19, str-236, F46B6.9, F41G3.21, srh-245, kin-10, B0395.3, T01B4.3,
F56H6.9, B0302.4, ceh-88, mks-3, lin-53, srsx-22, K09E3.7, Y37D8A.4, nhr-55, rde-3, C04G6.6, C52E4.7, clec-5, C34E10.10, str-40, M110.8, R12C12.5, mrpl-21, rbx-1, M04B2.4, Y40H7A.3, K08D9.4, srz-99, hyl-2, srb-17,
gcy-12, ZK593.2, T15B12.2, Y53F4B.5, ard-1, R74.7, T20F5.4, M02G9.4, F17B5.4, spe-46, T25F10.3, rml-1, T05H10.8, Y23H5B.7, mcm-5, C27C12.3, C06E2.2, gdi-1, gtnt-27, Y53H1A.7, K08E4.8, C04H4.1, C36F7.5, F35D11.4, R11D1.13,
clec-169, T02H6.3, mtq-2, kel-1, clec-204, Y32G9A.2, T20D3.6, chil-21, ZK688.4, pbrm-1, ZC412.3, ttr-38, pgph-1, cex-2, aagr-4, ZC513.1, adbp-2, rbm-25, ndua-12, T04D3.8, C14H10.2, C54F6.5, T28A11.22, sox-2, F56A4.6,
Y53F4B.9, gfm-1, srw-51, T05F1.5, hrg-5, tig-3, ttr-28, try-5, ttr-14, prp-38, K06A4.7, tppp-1, fbxb-5, mps-1, mfap-1, srsx-39, nlp-8, C41C4.9, R11D1.4, atrn-1, F56C9.8, T02G6.4, sta-2, dmsr-7, pck-3,
dyc-1, nhx-5, mett-10, C28H8.5, str-32, F48C1.11, mct-3, csp-3, bigr-1, cutc-1, C37H5.5, cyn-10, W02D7.8, C06A5.10, unc-58, acp-4, uaf-1, rsp-8, Y111B2A.9, srx-102, fbxa-200, fbxa-57, glr-2, gldr-2, R08D7.7,
pho-4, C06B8.11, hpo-7, T24C4.3, slcr-46.2, T12E12.6, Y73C8B.1, F23D12.7, mtpn-1, fubl-2, pad-1, str-240, cars-1, hot-9, clec-26, F14D2.19, fkb-7, ZK856.7, T19C4.5, pqn-22, ced-13, tsr-1, F27E5.3, srbc-67, egg-6,
ntl-2.2, T05H4.4, sprr-2, nep-6, srx-39, tag-97, trak-1, nekl-2, rif-1.1, F54G2.2, cam-1, T07A9.15, Y37E11B.6, ucr-2.1, ath-1, mans-2, tyr-2, srv-34, F26F12.3, W07G4.7, Y58A7A.2, sre-16, pud-4, Y87G2A.19, F53B2.8,
srbc-45, B0507.5, snpn-1, Y53G8B.1, C06B3.6, hsp-75, kcc-3, nhr-171, AC8.7, C31H5.5, F54D5.15, R12H7.4, twk-39, Y38H6C.23, ZK688.10, C34D10.1, mct-1, F47E1.2, T24B8.3, lgc-54, T03G6.3, F16G10.5, enri-2, col-138, K10D11.7,
linc-29, sra-9, D1086.9, Y71F9B.9, pabp-2, dlat-2, hpo-40, nadk-1, aat-2, C50D2.7, ugt-36, srd-8, Y73B6BL.27, spo-11, C14B1.7, K03B4.1, Y105C5A.1268, insc-1, C45G9.9, F29G6.1, prde-1, F26A1.7, R05H11.1, B0001.8, ZC412.10,
ref-1, arrd-4, F20B6.6, srab-16, aexr-2, C29E4.14, parg-1, cmtr-1, T01D1.3, F25G6.8, sad-1, pmk-3, plrg-1, wrk-1, perm-3, K11G12.6, C46A5.1, emc-6, D1086.18, sre-24, acc-4, B0281.5, Y105E8A.1, R07B1.9, mvb-12,
oac-50, srab-14, vha-11, ugt-6, nmur-3, his-4, nas-27, clec-256, Y55B1AR.3, fbxb-87, apg-1, dhs-25, folt-2, prdm-14, rnp-3, kle-2, ZK1098.6, ptr-2, srh-74, T27A10.5, Y67D2.2, brd-1, nspb-2, C28A5.1, F45F2.10,
mrp-5, D2023.1, dock-11, C17E4.1, K06B4.3, fan-1, rsd-3, rps-13, tba-1, cTel55X.1, C16A11.7, gly-7, glr-3, apc-10, cyn-7, C35A5.6, fic-1, str-180, grl-11, mtm-6, ZC487.3, pals-36, col-156, set-32, daf-11,
H38K22.7, W02D7.5, phat-4, rtkn-1, clec-13, M163.11, F32D8.8, C49A9.5, fbxa-11, tag-321, sqst-3, ddl-1, srf-2, F42G2.2, C05B5.1, vem-1, Y40A1A.1, F53A9.9, C54G7.1, unc-57, srt-70, fbxa-115, F12F6.17, klf-1, faah-1,
C10C6.13, msrp-4, T05A7.11, pig-1, C44E4.5, daf-25, dod-6, prp-39, K01D12.10, alh-12, rsbp-1, cest-3, str-160, T13C5.2, fbxa-164, vpr-1, scl-9, hif-1, tcab-1, F36H1.12, cyn-8, F52E1.17, C10A4.7, F58D2.4, Y71F9AR.4,
Y43F8C.13, unc-29, dac-1, srj-29, pap-1, zipt-13, F54F7.3, K09H11.15, K06B9.4, spp-24, shl-1, F49D11.7, spe-10, nspb-7, C33C12.12, glr-1, rpn-1, mpz-4, Y64G10A.7, F55G11.8, F58A4.2, lev-11, casy-1, math-20, sri-78,
F23C8.3, ZC449.5, his-30, T26A5.6, spe-4, fbxa-126, ephx-1, fbxa-145, rplp-1, srt-20, taf-3, glna-3, F40G12.10, clp-9, ZK1248.19, col-109, F21H7.5, C28G1.2, aldo-2, Y71A12B.25, srbc-70, mdt-29, C29F7.10, B0273.1, spd-2,
C27C7.7, T04F3.1, clh-3, C03H5.7, srx-114, tat-5, C16C8.21, ugt-55, dnj-11, cox-4, T04B8.5, tub-2, C04E12.6, ZC434.3, srd-70, arrd-28, srw-88, F22E12.1, F55A11.1, T02E9.6, eif-2Bbeta, F08F3.1, nlp-10, uncp-18, K08E4.3,
dyf-2, T26G10.3, C30H6.9, T20G5.8, tag-353, nep-26, cal-5, srsx-24, Y53H1C.3, ced-4, B0207.7, ekl-4, pqn-82, otub-3, C06C6.6, msh-5, znf-706, C15C8.7, lin-3, F56H11.2, rbd-1, Y42G9A.2, miga-1, sre-55, col-50,
ent-7, ucr-2.3, gcy-19, sre-3, B0432.11, F58E2.2, R05C11.4, akt-2, ppm-1.D, C48E7.6, C06C3.10, C04A2.15, C26C6.8, str-135, Y6G8.5, C32H11.3, T16H12.1, Y48G10A.2, F39C12.1, nhr-161, slc-9B.1, pps-1, B0034.5, set-3, F49E12.8,
prmt-4, F48F5.6, Y47D3A.21, F12E12.1, C52B11.4, tag-124, C13B7.6, ugt-62, Y37E11B.7, rpoa-12, cpna-4, T21E8.6, srd-7, mec-14, T24A6.2, C30G4.4, srt-49, xnd-1, dnj-18, mdf-1, srx-24, E02A10.3, T16G12.1, nhr-248, Y43F8B.11,
gtap-2, adm-4, cdk-11.2, F52A8.1, aakg-2, flcn-1, srd-61, nssp-88, F47B7.3, ZK1127.12, clec-60, sru-45, T04F8.8, F55A11.7, chs-2, npr-6, W03C9.1, dpy-5, cng-3, saeg-2, cest-19, sre-7, srw-76, C45G9.4, elks-1,
avr-15, Y70C5C.1, rab-33, tsp-3, F54D10.9, mtch-1, smg-9, F20C5.7, C50C3.5, W04G5.4, lido-7, srg-11, abt-4, chtb-3, ari-1.1, slc-30A9, bath-44, M01A12.4, Y51B9A.9, R53.5, T21B4.15, rund-1, T03G11.10, srlf-10, H43E16.1,
Y43F8B.19, T01G1.4, rbg-3, oac-42, msi-1, rbf-1, spr-5, srh-1, sre-42, M199.9, F14H12.17, C30F12.3, H10D12.2, swsn-7, fbxc-51, pqn-94, rmd-2, nhr-219, Y59E9AL.5, T04A8.7, Y38H6C.24, F22D3.5, gtnt-29, ZK938.3, snt-6,
mrrf-1, B0432.6, F46C3.2, srj-24, mct-6, Y40B10A.4, gst-30, magu-2, E02H1.1, gcy-33, gtnt-42, xbx-5, prkl-1, bath-4, C06C6.8, Y43F8B.28, erl-1, F33D4.6, cisd-3.1, cav-2, Y64G10A.2, srx-29, fbxc-31, wdr-83, Y49F6B.8,
K07A12.5, K04H8.2, oac-15, C33B4.5, C52E2.5, W02D9.4, Y105C5A.24, F55C12.6, K05F1.9, C50H2.5, fbxa-179, icp-1, cyp-33D3, T21C9.9, bath-36, Y73F8A.32, smrd-1, gsa-1, prdx-2, srx-133, sft-1, mrps-16, T20F5.7, pdha-1, C01G10.18,
psf-1, F02H6.71, fdx-2, ins-17, che-11, zmp-1, F47C12.11, Y73B6BL.31, srlf-19, C10G11.6, mmaa-1, otpl-4, fipr-29, twk-47, cup-16, B0222.10, Y68A4A.13, fmo-3, T20H12.1, Y50D4B.2, C06B3.16, srd-13, srb-1, lido-4, tag-151,
kcnl-1, unc-85, chil-26, adpr-1, rde-8, rbbp-5, R07E3.7, C54E4.5, H20E11.1, str-37, mina-1, inx-6, gpa-12, spe-9, fbxc-21, F55C7.2, dhhc-9, dpy-19, F11E6.11, F58F12.3, F54E2.5, K02E2.8, K10C2.6, T05C1.2, srxa-15,
F43H9.3, Y43D4A.6, D2096.13, F55G11.7, cyp-13A11, F38E1.3, T09F5.2, F54C8.6, cdo-1, smcr-8, rol-1, gtnt-13, cel-1, F54B3.2, srv-9, T01C3.3, ZK616.2, scl-14, lips-14, nas-32, nstp-10, C07H6.9, cids-1, dmsr-12, nkat-1,
shc-3, F44F4.3, sptl-2, T28D9.4, W03D8.5, prx-1, nhr-11, acox-1.4, W06G6.20, cht-3, K03D3.2, math-48, Y73B3A.8, T02B11.9, C25B8.8, pigv-1, gadr-4, F58D5.5, F59E12.8, T10B5.2, C16D9.4, T16A9.5, rpa-2, W06H8.6, tmed-3,
linc-1, mrpl-41, F13H6.4, sea-2, trpp-9, C06G4.6, metl-17, clc-24, pugs-6, unc-2, sacm-1L, K09H9.9, ppfr-1, ZK355.8, inx-16, srr-8, sox-3, F35F11.2, ZC317.6, lin-15A, prx-12, sdz-10, set-4, ZC15.10, Y73F4A.3,
ppt-1, nlp-63, oac-56, lipt-1, ZK813.6, C14C6.13, K03H6.5, C03G5.14, F56F4.4, irld-7, mth-2, slr-2, bbs-2, F26F2.1, abu-13, C56E6.4, snx-17, C50F7.3, act-1, Y65B4A.8, dcr-1, atic-1, fut-1, C25F9.4, T22B2.5,
K08E4.4, C38H2.3, C35D10.17, srh-257, twk-13, elb-1, F07B7.13, F09E5.11, oac-34, nspa-7, C31H1.2, gtnt-17, Y94H6A.3, R13A1.3, F13G3.6, cox-18, unc-44, cpx-2, F08G2.8, str-47, ZK177.11, pax-2, K06A5.2, K02H11.9, sup-46,
T06H11.2, B0524.3, tbh-1, Y32G9A.13, C27C7.5, lsm-8, str-5, C15H9.3, B0563.9, him-5, npl-4.1, gst-22, Y71G10AR.1, iars-2, nkcc-1, alr-1, ZK673.11, srab-23, zyx-1, F25H5.2, F41C3.8, nas-24, F14F9.8, C08D8.1, F36H12.16,
glb-28, F49F1.10, C56G2.4, Y38C1BA.1, srg-16, abts-1, ugt-64, srz-61, C14A4.12, F54F2.7, ZK418.5, F54E12.2, K08D12.3, M116.2, C45G9.6, app-1, zipt-11, ptc-2, hot-3, ZK1290.15, Y65B4BL.3, use-1, cyp-14A3, best-15, Y59H11AM.1,
Y55F3AM.9, Y53G8AR.8, Y116A8C.33, srg-59, Y14H12A.1, dpy-17, pqn-83, lonp-2, F52E10.2, C40H1.8, irld-47, asna-2, idpc-7, F35H8.2, F18A11.2, pbs-4, Y92H12BM.1, C06E7.88, C35B1.9, idpc-1, pks-1, T16A9.3, egli-1, C08F11.2, Y45F10B.9,
ssp-31, aff-1, sfrp-1, ttc-1, T09F5.10, sre-8, T23D8.3, nhr-181, klo-1, pal-1, gst-29, M05D6.8, drh-1, sri-14, K02A2.1, cdd-1, btb-19, C29F9.2, prpf-4, C15H9.5, nipi-4, irld-16, F43G9.8, ttc-5, sri-19
